Organism: Schizosaccharomyces pombe
Source: PomBase single-locus phenotype annotations

Genes whose perturbation gives this phenotype (3):
- rmn1 (MTREC (exosome adaptor) complex RNA-binding subunit Rmn1): rmn1delta (deletion, Chromatin immunoprecipitation experiment) PMID:24210919
- nrl1 (NRDE-2 family protein): nrl1delta (deletion, Chromatin immunoprecipitation experiment) PMID:24210919
- ctr1 (protein ctr1): ctr1delta (deletion, Chromatin immunoprecipitation experiment) PMID:24210919

Phenotype: normal histone H3-K9 methylation at heterochromatin island during vegetative growth
A cellular process phenotype observed in the vegetative growth phase of the life cycle in which methylation of lysine at position 9 of histone H3 at heterochromatin islands is normal (i.e. indistinguishable from wild type).
Identifier: FYPO:0003233
Synonyms: normal histone H3 K9 methylation at heterochromatin island during vegetative growth; normal histone H3K9me at heterochromatin island during vegetative growth; normal histone lysine H3 K9 methylation at heterochromatin island during vegetative growth
Parent terms: is a normal histone H3-K9 methylation during vegetative growth
